# myofibril

Organism: Drosophila melanogaster
Source: Gene Ontology annotations
Aspect: cellular component
Evidence codes: IDA direct assay; IEA electronic annotation; IMP mutant phenotype

The contractile element of skeletal and cardiac muscle; a long, highly organized bundle of actin, myosin, and other proteins that contracts by a sliding filament mechanism.

Genes annotated directly (2):
- Act88F (Actin 88F): located in, IDA PMID:15119962
- Mlc2 (Myosin light chain 2): located in, IMP PMID:21463587

Genes annotated directly: located in, IEA (4):
Mhc, mys, Prm, zormin

Further genes annotated to more specific terms (70):
Actn, Ald1, Arc1, ball, bsf, bt, CG14207, CG1674, CG2113, CG3630, CG42319, CG43707, CG5214, Chd64, cher, cpa, DAAM, DCTN4-p62, Dg, dia, Dld, Dys, fbp, fliI, fln,
FRG1, Gapdh1, Gpdh1, Ilk, kon, l(2)efl, Lasp, Lmpt, mask, mbl, Mf, Mhcl, mib2, Mlp60A, Mlp84B, Msp300, NdufA3, Obsc, Ogdh, parvin, Pax, Pgk, Pglym78, Pldn, Pyroxd1,
rhea, rols, sals, Scgdelta, sls, Smn, STUB1, stv, TBPH, Tm1, tmod, tn, Tpi, TpnC25D, up, wupA, Zasp52, Zasp66, Zasp67, zip

Identifier: GO:0030016
Parent terms: is a contractile muscle fiber
Child terms with annotated genes: sarcomere (73); myofilament (13); costamere (3)
